Organism: Homo sapiens
Source: Enrichr library huMAP
Set type: proteins that physically interact with the named protein or belong to its complex
Resource: http://proteincomplexes.org/

Genes (72):
- ATP5F1A (ATP synthase F1 subunit alpha)
- BTF3 (basic transcription factor 3)
- DIMT1 (DIM1 rRNA methyltransferase and ribosome maturation factor)
- EEF1A1 (eukaryotic translation elongation factor 1 alpha 1)
- EEF1G (eukaryotic translation elongation factor 1 gamma)
- EIF2S1 (eukaryotic translation initiation factor 2 subunit alpha)
- EIF5B (eukaryotic translation initiation factor 5B)
- FAU (FAU ubiquitin like and ribosomal protein S30 fusion)
- H1-2 (H1.2 linker histone, cluster member)
- HNRNPU (heterogeneous nuclear ribonucleoprotein U)
- HSP90AB1 (heat shock protein 90 alpha family class B member 1)
- MTHFD1 (methylenetetrahydrofolate dehydrogenase, cyclohydrolase and formyltetrahydrofolate synthetase 1)
- NPM1 (nucleophosmin 1)
- PES1 (pescadillo ribosomal biogenesis factor 1)
- RACK1 (receptor for activated C kinase 1)
- RPL10 (ribosomal protein L10)
- RPL10A (ribosomal protein L10a)
- RPL11 (ribosomal protein L11)
- RPL12 (ribosomal protein L12)
- RPL13 (ribosomal protein L13)
- RPL14 (ribosomal protein L14)
- RPL15 (ribosomal protein L15)
- RPL18 (ribosomal protein L18)
- RPL21 (ribosomal protein L21)
- RPL22 (ribosomal protein L22)
- RPL23 (ribosomal protein L23)
- RPL23A (ribosomal protein L23a)
- RPL24 (ribosomal protein L24)
- RPL26 (ribosomal protein L26)
- RPL27 (ribosomal protein L27)
- RPL27A (ribosomal protein L27a)
- RPL3 (ribosomal protein L3)
- RPL30 (ribosomal protein L30)
- RPL34 (ribosomal protein L34)
- RPL35 (ribosomal protein L35)
- RPL35A (ribosomal protein L35a)
- RPL36 (ribosomal protein L36)
- RPL36AL (ribosomal protein L36a like)
- RPL37 (ribosomal protein L37)
- RPL39 (ribosomal protein L39)
- RPL6 (ribosomal protein L6)
- RPL7 (ribosomal protein L7)
- RPL7A (ribosomal protein L7a)
- RPL9 (ribosomal protein L9)
- RPLP0 (ribosomal protein lateral stalk subunit P0)
- RPLP2 (ribosomal protein lateral stalk subunit P2)
- RPS12 (ribosomal protein S12)
- RPS13 (ribosomal protein S13)
- RPS14 (ribosomal protein S14)
- RPS15 (ribosomal protein S15)
- RPS15A (ribosomal protein S15a)
- RPS19 (ribosomal protein S19)
- RPS20 (ribosomal protein S20)
- RPS23 (ribosomal protein S23)
- RPS25 (ribosomal protein S25)
- RPS27 (ribosomal protein S27)
- RPS27A (ribosomal protein S27a)
- RPS3 (ribosomal protein S3)
- RPS3A (ribosomal protein S3A)
- RPS4X (ribosomal protein S4 X-linked)
- RPS5 (ribosomal protein S5)
- RPS7 (ribosomal protein S7)
- RPS8 (ribosomal protein S8)
- RPS9 (ribosomal protein S9)
- RPSA (ribosomal protein SA)
- RRBP1 (ribosome binding protein 1)
- SLC25A5 (solute carrier family 25 member 5)
- SRP14 (signal recognition particle 14)
- SSB (small RNA binding exonuclease protection factor La)
- TUFM (Tu translation elongation factor, mitochondrial)
- UBA52 (ubiquitin A-52 residue ribosomal protein fusion product 1)
- YBX1 (Y-box binding protein 1)

Set: RPS11
